action potential
Canis lupus familiaris, Gene Ontology annotations

A process in which membrane potential cycles through a depolarizing spike, triggered in response to depolarization above some threshold, followed by repolarization. This cycle is driven by the flow of ions through various voltage gated channels with different thresholds and ion specificities.

Identifier: GO:0001508
Parent terms: is a regulation of membrane potential
Child terms with annotated genes: neuronal action potential (20); cardiac muscle cell action potential (24); membrane depolarization during action potential (18); membrane repolarization during action potential (13); action potential propagation (1); action potential initiation (1); regulation of skeletal muscle contraction by action potential (1)
Aspect: biological process
Evidence codes: IBA biological aspect of ancestor; IEA electronic annotation

Genes annotated directly: involved in, IBA; IEA (23):
KCNA4, KCNG4, KCND2, KCNC2, KCNA10, KCNA5, KCNF1, KCNB1, KCNS2, KCNA1, KCNA7, KCNV1, A0A8I3NFJ8, KCNG3, KCNA3, KCNA2, KCNB2, KCNS3, KCNA6, KCND1, KCNG1, KCNV2, KCNS1

Genes annotated directly: involved in, IEA (9):
- AKAP6 (A-kinase anchoring protein 6)
- KCNC1 (potassium voltage-gated channel subfamily C member 1)
- KCNC3 (potassium voltage-gated channel subfamily C member 3)
- KCNC4 (potassium voltage-gated channel subfamily C member 4)
- KCND3 (potassium voltage-gated channel subfamily D member 3)
- KCNIP2 (potassium voltage-gated channel interacting protein 2)
- KCNMB3 (potassium calcium-activated channel subfamily M regulatory beta subunit 3)
- KCNMB4 (potassium calcium-activated channel subfamily M regulatory beta subunit 4)
- SCN11A (sodium voltage-gated channel alpha subunit 11)

Genes annotated directly: involved in, IBA (5):
- GNA11 (G protein subunit alpha 11)
- GNA14 (G protein subunit alpha 14)
- GNA15 (G protein subunit alpha 15)
- KCNQ3 (potassium voltage-gated channel subfamily Q member 3)
- TPC3 (two pore segment channel 3)

Further genes annotated to more specific terms (36):
A0A8I3MQN7, A0A8I3P4I4, A0A8I3PYI8, ASIC5, CACNA1B, CACNA1D, CACNA1I, CACNA2D1, CACNB2, DLG1, HCN4, KCNE2, KCNE3, KCNE5, KCNH2, KCNH6, KCNJ8, KCNMA1, KCNMB1, KCNQ1, MTOR, MYH14, NPR2, PKP2, SCN10A,
SCN1A, SCN1B, SCN2A, SCN2B, SCN3A, SCN3B, SCN4A, SCN5A, SCN8A, SCN9A, SNTA1
